Organism: Saccharomyces cerevisiae S288C
Source: Alliance of Genome Resources disease annotations
Evidence codes: IEA electronic annotation

Associated genes (3):
- AAH1 (adenine deaminase): marker via orthology, IEA based on ADA (Hsa)
- CTS2 (putative chitinase): marker via orthology, IEA based on CHI3L1 (Hsa)
- HMX1 (Hmx1p): marker via orthology, IEA based on HMOX1 (Hsa)

Disease: pulmonary sarcoidosis
A sarcoidosis that is characterized by noncaseating granulomatous infiltration of the lungs and supporting lymph nodes, bilateral hilar adenopathy, and pulmonary issues, has symptom shortness of breath, fatigue, wheezing, and chronic cough, and develops_from a type IV hypersensitivity reaction.
Identifier: DOID:13406
Synonyms: lung sarcoidosis
Parent terms: is a sarcoidosis; is a interstitial lung disease
